# Positive Regulation of Secretion by Cell (GO:1903532)

Organism: Homo sapiens
Source: Enrichr library GO Biological Process 2026
Set type: genes annotated to a Gene Ontology biological process
Resource: http://www.geneontology.org/

Genes (78):
ABCG1, ACHE, ADAM8, ADAM9, ANG, ANKRD1, ANXA2, APBB1, APBB3, ARF6, ATP13A2, BAIAP3, BGLAP, BMP2, BMP6, CADPS, CADPS2, CD2AP, CD33, CLASP1, CLASP2, DNM1L, DTNBP1, EDN1, EDN3,
EXPH5, FGA, FGB, FGG, FRMD4A, GOLPH3, GOLPH3L, GPER1, GPR158, GRK2, IER3IP1, IGF1, IL1A, IL1B, INS, KCNB1, KISS1R, MC5R, MICU3, MYH10, MYO18A, NMB, P2RX4, PLA2G10, PLA2G1B,
POFUT3, POFUT4, POMC, PPIA, PPID, RAB27A, RAB27B, RAB2B, RAB3A, RAB5A, RAB9A, RGCC, RUFY4, S100A10, SLC12A2, SNCA, SOX11, STX1A, STX1B, STXBP5, SYTL4, TGFB1, TGFB2, TGFB3, TMED10,
TREM2, UNC13B, UNC13D
